GO term: hormone receptor binding
Species: Danio rerio
Database: Gene Ontology annotations
Description: Binding to a receptor for a hormone.
Identifier: GO:0051427
Parent terms: is a signaling receptor binding
Child terms with annotated genes: growth hormone receptor binding (3); peptide hormone receptor binding (4)
Aspect: molecular function
Evidence codes: IBA biological aspect of ancestor

Genes annotated directly (3):
- nppa (natriuretic peptide A): enables, IBA
- nppb (natriuretic peptide B): enables, IBA
- nppc (natriuretic peptide C): enables, IBA

Further genes annotated to more specific terms (7):
- tyk2 (tyrosine kinase 2)
- pth4 (parathyroid hormone 4)
- gnrh3 (gonadotropin-releasing hormone 3)
- vip (vasoactive intestinal peptide)
- vipb (vasoactive intestinal peptide b)
- jak3 (Janus kinase 3 (a protein tyrosine kinase, leukocyte))
- jak1 (Janus kinase 1)
